# 18338247-SuppTable3A

Organism: Homo sapiens
Source: Harmonizome dataset GeneSigDB Published Gene Signatures
Set type: PubMedID
Association: gene-PubMedID associations by PubMedID of publication reporting gene signature
Measurement: association by data aggregation

Genes (8):
- AR (androgen receptor)
- CA12 (carbonic anhydrase 12)
- FCGR3B (Fc gamma receptor IIIb)
- FNBP1L (formin binding protein 1 like)
- PBX1 (PBX homeobox 1)
- PGK1 (phosphoglycerate kinase 1)
- SHISA2 (shisa family member 2)
- UQCRC2 (ubiquinol-cytochrome c reductase core protein 2)

Study: PMID:18338247
Link: http://genesigdb.org/genesigdb/signaturedetail.jsp?signatureId=18338247-SuppTable3A
